microRNA set: FAM126A
Species: Homo sapiens
Database: miEAA, NPInter mature

microRNAs (40):
hsa-miR-183-3p, hsa-miR-541-3p, hsa-miR-655-3p, hsa-miR-30d-3p, hsa-miR-764, hsa-miR-2116-3p, hsa-miR-299-3p, hsa-miR-6866-3p, hsa-miR-381-3p, hsa-miR-876-3p, hsa-miR-338-3p, hsa-miR-3159, hsa-miR-3167, hsa-miR-3199, hsa-miR-23a-3p, hsa-miR-29b-2-5p, hsa-miR-1304-5p, hsa-miR-374a-3p, hsa-miR-30e-3p, hsa-miR-526b-3p, hsa-miR-423-3p, hsa-miR-485-3p, hsa-miR-300, hsa-miR-543, hsa-miR-512-3p,
hsa-miR-4277, hsa-miR-1289, hsa-miR-335-3p, hsa-miR-146a-3p, hsa-miR-654-3p, hsa-miR-576-3p, hsa-miR-1305, hsa-miR-23b-3p, hsa-miR-374b-3p, hsa-miR-582-3p, hsa-miR-30b-3p, hsa-miR-181a-2-3p, hsa-miR-301a-3p, hsa-miR-600, hsa-miR-645
